Transcription factor: MXD4 (MAX dimerization protein 4)
Species: Homo sapiens
Database: TransmiR v3, ChIP-seq

Level 1: binding at a predicted promoter (50):
- hsa-mir-4440
- hsa-mir-628
- hsa-mir-6834
- hsa-mir-3128
- hsa-mir-5088
- hsa-mir-6825
- hsa-mir-635
- hsa-mir-486-1
- hsa-mir-3913-1
- hsa-mir-5189
- hsa-mir-3912
- hsa-mir-301a
- hsa-mir-422a
- hsa-mir-7161
- hsa-mir-5192
- hsa-mir-1183
- hsa-mir-564
- hsa-mir-4633
- hsa-mir-1179
- hsa-let-7d
- hsa-mir-12115
- hsa-mir-7-3
- hsa-mir-6754
- hsa-mir-7-2
- hsa-mir-6859-2
- hsa-mir-3648-2
- hsa-mir-4793
- hsa-mir-1538
- hsa-mir-3913-2
- hsa-mir-626
- hsa-mir-4642
- hsa-mir-5004
- hsa-mir-7705
- hsa-mir-2682
- hsa-let-7a-1
- hsa-mir-4660
- hsa-mir-1302-10
- hsa-mir-10395
- hsa-let-7f-1
- hsa-mir-454
- hsa-mir-10396a
- hsa-mir-12136
- hsa-mir-7976
- hsa-mir-6835
- hsa-mir-1302-3
- hsa-mir-2467
- hsa-mir-4441
- hsa-mir-21
- hsa-mir-5093
- hsa-mir-153-1

Level 2: binding at a promoter supported by high-throughput data (67):
- hsa-mir-101-2
- hsa-mir-1236
- hsa-mir-1253
- hsa-mir-1268b
- hsa-mir-1292
- hsa-mir-1307
- hsa-mir-1322
- hsa-mir-1914
- hsa-mir-2909
- hsa-mir-3115
- hsa-mir-3121
- hsa-mir-3146
- hsa-mir-3163
- hsa-mir-3179-1
- hsa-mir-3179-4
- hsa-mir-320a
- hsa-mir-3651
- hsa-mir-3680-1
- hsa-mir-3939
- hsa-mir-4258
- hsa-mir-4448
- hsa-mir-4485
- hsa-mir-4512
- hsa-mir-4519
- hsa-mir-4641
- hsa-mir-4644
- hsa-mir-4727
- hsa-mir-4742
- hsa-mir-4765
- hsa-mir-4771-2
- hsa-mir-4774
- hsa-mir-4777
- hsa-mir-4779
- hsa-mir-499a
- hsa-mir-5000
- hsa-mir-5001
- hsa-mir-5009
- hsa-mir-5089
- hsa-mir-5094
- hsa-mir-550a-1
- hsa-mir-586
- hsa-mir-590
- hsa-mir-591
- hsa-mir-6070
- hsa-mir-6084
- hsa-mir-6124
- hsa-mir-640
- hsa-mir-647
- hsa-mir-6512
- hsa-mir-6516
- hsa-mir-6733
- hsa-mir-6759
- hsa-mir-6768
- hsa-mir-6776
- hsa-mir-6810
- hsa-mir-6812
- hsa-mir-6816
- hsa-mir-6851
- hsa-mir-6859-3
- hsa-mir-6862-1
- hsa-mir-6862-2
- hsa-mir-6873
- hsa-mir-7110
- hsa-mir-7111
- hsa-mir-762
- hsa-mir-877
- hsa-mir-942
